microRNA set: Fnip2
Species: Mus musculus
Database: miEAA, miRTarBase mature

microRNAs (15):
mmu-let-7b-5p, mmu-miR-10a-5p, mmu-miR-10b-5p, mmu-miR-1199-5p, mmu-miR-223-3p, mmu-miR-26a-5p, mmu-miR-298-5p, mmu-miR-30e-5p, mmu-miR-3102-5p, mmu-miR-339-5p, mmu-miR-546, mmu-miR-706, mmu-miR-709, mmu-miR-876-5p, mmu-miR-9-5p
